Organism: Homo sapiens
Source: Enrichr library ProteomicsDB 2020
Set type: proteins with high abundance in a cell line or tissue by mass spectrometry
Resource: https://www.proteomicsdb.org/

Genes (431):
EMC9, HNMT, TRPM4, ACY1, TBC1D22A, SELENBP1, KIAA1671, SLC20A2, MYO5B, PDZD11, UGP2, GTF2IRD1, PHF21A, ST3GAL4, KIF16B, FCER1G, POF1B, BAIAP2L1, GSR, BNIP3L, MKRN1, EPCAM, SIK2, HSD17B2, GSKIP,
MPP7, ACAA1, ANKRD54, TMSB4X, CAPG, TMEM135, SULT1A1, PGM1, CEACAM5, ITPKA, TMED4, LMO7, PCCA, ALDH2, UGT1A6, MTUS1, CHPT1, TP53I11, LDAF1, CBFA2T2, TNRC18, HNF4A, SULT1A3, CMPK1, PDXDC1,
SCP2, S100A14, PANK1, HYI, DHX32, SORD, CADPS, PAK1, TACC2, RALGAPA2, DOCK6, ASB9, GALNT12, CTNND1, VPS54, FUT4, NDRG1, SOWAHC, CISD3, PAK2, TRIM3, SPPL2B, ABHD6, TRIM2, EPC1,
LSS, PHF12, SPINT1, SAR1B, UFSP2, CDH1, NEBL, GALC, STAP2, GAB1, SBF2, DBI, SLC16A3, GIPC2, RAVER2, ACBD5, UBL3, NR2F6, KRT20, SERPINB1, CRYL1, SFXN5, NHSL3, AGAP1, PRKAB1,
NHLRC3, SEMA4B, EHHADH, PLS1, PLIN2, PPP1R14C, LGALS4, TST, SIAE, MBOAT1, QSOX1, EPS8L3, PFKFB4, RIPK3, DTX2, SLC35A3, FXYD3, ZNF629, ABHD11, AGPAT2, TPMT, PLCB3, TECR, LGALS3, BSPRY,
TSPAN15, CRKL, MPZL2, ARHGEF35, UGDH, LLGL2, TMCC1, ST14, MUC13, NEK3, SLC35B3, RBM47, RBKS, SNX7, GCHFR, COXFA4L3, DECR2, PBLD, DNM2, CHCHD10, CTTN, HSD11B2, PECR, FAM162A, CASK,
MARK2, ACP1, TYW1, RHPN2, RPL36, ARID4A, LRRC1, NDRG2, MPST, ARHGAP27, GSTT1, AKR1B10, CDC42EP4, PPP1R1B, CLINT1, FAAH, PCMTD1, NAPRT, SMUG1, SLC44A1, NGEF, DDR1, MMACHC, SPR, ATP1A1,
CLDN3, CNOT4, MYO6, ALG12, PARP4, PLEKHA6, ABRACL, ACOT11, LYST, PRR15, HOOK1, GALNT5, FBXO11, MKNK1, CDS1, DHRS3, PM20D2, TSC22D1, NT5C, TRIM16, REEP6, TPRN, IRF6, PEX1, ITGB8,
ADD3, FHIP1B, BPHL, KLF5, GMDS, NBEAL1, ABCC3, PRDX5, RAB20, USH1C, PLCD3, IRS2, FITM2, MAL2, AGR2, ACP6, BKGD, TLE1, NUDT15, AK3, FAAP100, MAPK3, ATP1B1, TTC38, NDEL1,
ANKRD22, GALK1, RTN3, PLEKHA7, SPAG1, RNF168, S100P, SRI, ADAT1, POLI, TRERF1, REST, VIL1, AKR1C3, PAPSS2, PCCB, GPRC5C, OPLAH, ATF2, EPHX2, DDAH1, WIPF2, PDXK, ZFP62, ENOSF1,
TMEM68, UFM1, MANSC1, CYP2S1, TMEM87A, BPNT1, FDPS, ENTPD5, ARFIP2, ARHGEF10L, EPS8L1, CLMN, SLC27A2, LIN54, TRPT1, RMDN2, SULT2B1, ACOX1, HDHD3, AKR7A3, TMEM120A, ARG2, HMGCS2, BRMS1, KBTBD11,
CES2, GFPT1, ALDOC, TSPAN8, TNRC6C, ELF3, ENO3, CXADR, IDH1, ETFB, MAPK13, GSTK1, NIPA1, ARHGEF5, MAPK1, TXN, CSTB, FNBP1L, ELMO3, EI24, PEX6, NAXD, ETHE1, ACSS2, LMBRD1,
SH2D4A, ACSL5, RILP, KDM3A, CNNM4, GPA33, DDC, CAMSAP3, ZNF511, PRSS8, ACAA2, CA12, CLDN4, ALDH1L1, CPT1A, ZDHHC6, PPIP5K1, ZDHHC3, CAPN15, MYO1A, PLXNB2, KDM6A, SENP6, HLCS, DSG2,
ZNRF2, PCK1, GPI, UQCRC1, GLOD4, SERINC5, C19orf33, C8orf82, PACS2, SNX13, SACK1B, HGD, CKMT1B, AGMAT, TBX3, ARHGAP26, CEACAM1, CKB, MZT2B, ANKS4B, ANKRD35, LARP6, DZIP3, ADAP1, UCHL3,
CYC1, LIMA1, PMM1, MYH14, CHCHD5, PMS2P11, ZBTB2, DHRS11, MAFF, LNPK, SLC26A2, SREBF2, PHYH, FAM168A, HTATIP2, HEPH, COL17A1, EFNB2, TMT1B, DPY19L1, CISD1, BDH1, ARFIP1, GALM, MYO15B,
RPS6KA1, BARD1, TJP3, KIF13B, CDC42BPG, PLBD1, CHMP4C, KIAA1191, SNX14, ASL, CDH17, TCEA3, CAT, FRMD8, SNAP29, SAP30L, STX3, TPCN1, CAPN5, CUL7, MVP, LPIN3, EPB41L4B, MYO1D, ARHGAP39,
ARHGAP32, MFSD6, PRR15L, PIK3C2B, TSPAN1, SHMT1, CEACAM6, MYO7B, ANXA4, SCIN, AKR1C2, MACROD1, DLG1, ERO1A, DGAT1, FABP1, CTNNA1, PRUNE2, GPX2, TTC21B, MAGI3, GALNT4, KLC4, TMEM164, SERPINB6,
SPHK2, EPB41L2, SLC67A1, ERP44, AMACR, SACK1G

Set: Cecum C84 PDB:200069 C84 CRC65
